Abnormal Object Recognition Memory MP:0001458
Mus musculus, Enrichr library MGI Mammalian Phenotype Level 4 2024

Set type: genes associated with a phenotype
Resource: http://www.informatics.jax.org/

Genes (41):
- Adcy3 (adenylate cyclase 3)
- Baiap2 (brain-specific angiogenesis inhibitor 1-associated protein 2)
- Camk2b (calcium/calmodulin-dependent protein kinase II, beta)
- Carf (calcium response factor)
- Csk (c-src tyrosine kinase)
- Csmd3 (CUB and Sushi multiple domains 3)
- Ehmt1 (euchromatic histone methyltransferase 1)
- Fmr1 (fragile X messenger ribonucleoprotein 1)
- Fzr1 (fizzy and cell division cycle 20 related 1)
- Gabbr1 (gamma-aminobutyric acid type B receptor subunit 1)
- Gal (galanin and GMAP prepropeptide)
- Git1 (GIT ArfGAP 1)
- Gria4 (glutamate receptor, ionotropic, AMPA4 (alpha 4))
- Hfe (homeostatic iron regulator)
- Il6 (interleukin 6)
- Itm2b (integral membrane protein 2B)
- Kmt2d (lysine (K)-specific methyltransferase 2D)
- Lzts1 (leucine zipper, putative tumor suppressor 1)
- Mapt (microtubule-associated protein tau)
- Ngf (nerve growth factor)
- Npc1 (NPC intracellular cholesterol transporter 1)
- Nsmf (NMDA receptor synaptonuclear signaling and neuronal migration factor)
- Pde4b (phosphodiesterase 4B, cAMP specific)
- Phf6 (PHD finger protein 6)
- Prickle1 (prickle planar cell polarity protein 1)
- Rbfox3 (RNA binding protein, fox-1 homolog (C. elegans) 3)
- Rogdi (rogdi homolog)
- Shank3 (SH3 and multiple ankyrin repeat domains 3)
- Slc18a1 (solute carrier family 18 (vesicular monoamine), member 1)
- Slc18a3 (solute carrier family 18 (vesicular monoamine), member 3)
- Slc6a1 (solute carrier family 6 (neurotransmitter transporter, GABA), member 1)
- Slc6a8 (solute carrier family 6 (neurotransmitter transporter, creatine), member 8)
- Slc8a2 (solute carrier family 8 (sodium/calcium exchanger), member 2)
- Slc9a5 (solute carrier family 9 (sodium/hydrogen exchanger), member 5)
- Snap25 (synaptosomal-associated protein 25)
- Sorl1 (sortilin-related receptor, LDLR class A repeats-containing)
- Srcin1 (SRC kinase signaling inhibitor 1)
- Supt16 (SPT16, facilitates chromatin remodeling subunit)
- Tardbp (TAR DNA binding protein)
- Thra (thyroid hormone receptor alpha)
- Wasf1 (WASP family, member 1)
